# Dyschromatosis symmetrica hereditaria ORPHA:41

Organism: Homo sapiens
Source: Enrichr library Orphanet Augmented 2021
Set type: genes associated with a disease
Resource: http://www.orphadata.org/

Genes (101):
- AC093162
- PRPF8 (pre-mRNA processing factor 8)
- AREL1 (apoptosis resistant E3 ubiquitin protein ligase 1)
- ANKFY1 (ankyrin repeat and FYVE domain containing 1)
- PRRC2A (proline rich coiled-coil 2A)
- CICP14 (capicua transcriptional repressor pseudogene 14)
- ZDHHC18 (zDHHC palmitoyltransferase 18)
- MARK2 (microtubule affinity regulating kinase 2)
- NBEAL2 (neurobeachin like 2)
- NUP210 (nucleoporin 210)
- KMT2D (lysine methyltransferase 2D)
- TEP1 (telomerase associated protein 1)
- GRK2 (G protein-coupled receptor kinase 2)
- CBL (Cbl proto-oncogene)
- ADAR (adenosine deaminase RNA specific)
- SETD1B (SET domain containing 1B, histone lysine methyltransferase)
- CMTR1 (cap methyltransferase 1)
- MCL1 (MCL1 apoptosis regulator, BCL2 family member)
- HTT (huntingtin)
- AC013264
- SIN3A (SIN3 transcription regulator family member A)
- HIRA (histone cell cycle regulator)
- SMCR8 (SMCR8-C9orf72 complex subunit)
- EP300 (EP300 lysine acetyltransferase)
- RNF31 (ring finger protein 31)
- BAZ2A (bromodomain adjacent to zinc finger domain 2A)
- SH3BP1 (SH3 domain binding protein 1)
- TSSK4 (testis specific serine kinase 4)
- PHF12 (PHD finger protein 12)
- ACIN1 (apoptotic chromatin condensation inducer 1)
- INPP4A (inositol polyphosphate-4-phosphatase type I A)
- RFX5 (regulatory factor X5)
- LPCAT1 (lysophosphatidylcholine acyltransferase 1)
- CHD8 (chromodomain helicase DNA binding protein 8)
- PPP1R9B (protein phosphatase 1 regulatory subunit 9B)
- EIF2AK2 (eukaryotic translation initiation factor 2 alpha kinase 2)
- SEC16A (SEC16 homolog A, endoplasmic reticulum export factor)
- DIDO1 (death inducer-obliterator 1)
- AMBRA1 (autophagy and beclin 1 regulator 1)
- ZNF646 (zinc finger protein 646)
- SP1 (Sp1 transcription factor)
- PCNX3 (pecanex 3)
- TCF20 (transcription factor 20)
- KIF21B (kinesin family member 21B)
- DENND4B (DENN domain containing 4B)
- ZNF217 (zinc finger protein 217)
- KDM2A (lysine demethylase 2A)
- RPS6KA1 (ribosomal protein S6 kinase A1)
- GMIP (GEM interacting protein)
- CARMIL2 (capping protein regulator and myosin 1 linker 2)
- SETDB1 (SET domain bifurcated histone lysine methyltransferase 1)
- GGA3 (golgi associated, gamma adaptin ear containing, ARF binding protein 3)
- TRIM25 (tripartite motif containing 25)
- STRADA (STE20 related adaptor alpha)
- XPO6 (exportin 6)
- NDST2 (N-deacetylase and N-sulfotransferase 2)
- ZNF592 (zinc finger protein 592)
- SBNO2 (strawberry notch homolog 2)
- FBXO41 (F-box protein 41)
- PHF8 (PHD finger protein 8)
- DIP2B (DIP2 acetate--CoA ligase B (putative))
- MYO9B (myosin IXB)
- MED12 (mediator complex subunit 12)
- TRIM14 (tripartite motif containing 14)
- NOTCH1 (notch receptor 1)
- TRIM26 (tripartite motif containing 26)
- N4BP1 (NEDD4 binding protein 1)
- KDM5C (lysine demethylase 5C)
- CREBBP (CREB binding lysine acetyltransferase)
- CDC42SE1 (CDC42 small effector 1)
- CPSF7 (cleavage and polyadenylation specific factor 7)
- ARID1A (AT-rich interaction domain 1A)
- RAPGEF1 (Rap guanine nucleotide exchange factor 1)
- ZNF740 (zinc finger protein 740)
- CNOT1 (CCR4-NOT transcription complex subunit 1)
- RNF213 (ring finger protein 213)
- CUL9 (cullin 9)
- DDX17 (DEAD-box helicase 17)
- PRKD2 (protein kinase D2)
- USF1 (upstream transcription factor 1)
- ZNF687 (zinc finger protein 687)
- SMCHD1 (structural maintenance of chromosomes flexible hinge domain containing 1)
- CABIN1 (calcineurin binding protein 1)
- MTA2 (metastasis associated 1 family member 2)
- MAML1 (mastermind like transcriptional coactivator 1)
- TRAPPC10 (trafficking protein particle complex subunit 10)
- KDM3B (lysine demethylase 3B)
- PRR14L (proline rich 14 like)
- TYK2 (tyrosine kinase 2)
- HELZ2 (helicase with zinc finger 2)
- PCNX1 (pecanex 1)
- STAT1 (signal transducer and activator of transcription 1)
- LDB1 (LIM domain binding 1)
- CSK (C-terminal Src kinase)
- ARHGEF18 (Rho/Rac guanine nucleotide exchange factor 18)
- BLTP2 (bridge-like lipid transfer protein family member 2)
- SRCAP (Snf2 related CREBBP activator protein)
- TET3 (tet methylcytosine dioxygenase 3)
- ZZEF1 (zinc finger ZZ-type and EF-hand domain containing 1)
- TRRAP (transformation/transcription domain associated protein)
- TRAPPC14 (trafficking protein particle complex subunit 14)
